Organism: Macaca mulatta
Source: Gene Ontology annotations
Aspect: cellular component
Evidence codes: IBA biological aspect of ancestor; IEA electronic annotation

Genes annotated directly (4):
- ASB10 (ankyrin repeat and SOCS box containing 10): part of, IBA
- DET1: part of, IBA
- GLMN (glomulin, FKBP associated protein): part of, IBA; IEA
- RBX1 (ring-box 1): part of, IBA; IEA

Genes annotated directly: part of, IEA (13):
ANAPC2 CUL9 CUL1 CAND1 RNF7 CUL7 CUL4B ZSWIM8 CUL5 CUL2 CUL4A CUL3 ANAPC11

Further genes annotated to more specific terms (211):
A0A1D5R1M9, A0A5F7ZC55, A0A5F8A153, A0A5F8AGT0, AMBRA1, AMN1, ANAPC1, ANAPC10, ANAPC13, ANAPC15, ANAPC16, ANAPC4, ANAPC5, ANAPC7, ANKRD9, APPBP2, ARIH1, ARIH2, ARMC5, ASB4, ASB7, BTRC, CACYBP, CCIN, CCNF,
CDC16, CDC20, CDC20B, CDC23, CDC26, CDC27, CDKN1B, CKS1B, CKS2, COMMD1, COP1, CRBN, DCAF1, DCAF10, DCAF11, DCAF12, DCAF12L1, DCAF12L2, DCAF13, DCAF15, DCAF16, DCAF17, DCAF4, DCAF4L1, DCAF4L2,
DCAF5, DCAF6, DCAF8, DCAF8L2, DDA1, DDB1, DDB2, DMAC2, DTL, ELOB, ELOC, ENC1, ERCC8, F6XRN0, FBH1, FBXL12, FBXL13, FBXL14, FBXL15, FBXL16, FBXL17, FBXL19, FBXL2, FBXL21, FBXL3,
FBXL4, FBXL5, FBXL6, FBXL7, FBXL8, FBXO11, FBXO15, FBXO17, FBXO2, FBXO22, FBXO24, FBXO25, FBXO3, FBXO31, FBXO32, FBXO39, FBXO4, FBXO42, FBXO44, FBXO45, FBXO46, FBXO48, FBXO6, FBXO7, FBXO9,
FBXW11, FBXW4, FBXW5, FBXW7, FBXW8, FEM1A, FEM1B, FEM1C, FZR1, GAN, IVNS1ABP, KBTBD12, KBTBD13, KBTBD2, KBTBD3, KBTBD6, KBTBD7, KBTBD8, KCTD10, KCTD13, KCTD17, KCTD5, KDM2A, KDM2B, KEAP1,
KLHDC1, KLHDC10, KLHDC2, KLHDC3, KLHL1, KLHL10, KLHL11, KLHL12, KLHL13, KLHL15, KLHL17, KLHL18, KLHL2, KLHL20, KLHL21, KLHL22, KLHL23, KLHL25, KLHL26, KLHL27, KLHL28, KLHL29, KLHL3, KLHL30, KLHL32,
KLHL35, KLHL38, KLHL4, KLHL40, KLHL41, KLHL42, KLHL5, KLHL6, KLHL7, KLHL8, KLHL9, LAMTOR1, LOC100425959, LOC100427847, LOC114674464, LOC698056, LOC698692, LOC700564, LOC715953, LOC715996, LOC716081, LOC722779, LOC722781, LRR1, LRRC41,
LRRC58, LRRC75A, LZTR1, MAD2L2, NCCRP1, PCMTD1, PPP2CA, RAB40A, RAB40C, RHOBTB2, SCARF2, SKP1, SKP2, SOCS2, SOCS7, SPOP, SPOPL, SPSB1, SPSB2, SPSB3, SPSB4, TMEM183A, TNFAIP1, TRIM21, TRPC4AP,
UBE2S, USP47, VHL, WDTC1, YWHAH, ZER1, ZSWIM4, ZSWIM5, ZSWIM6, ZYG11A, ZYG11B

GO term: cullin-RING ubiquitin ligase complex
Any ubiquitin ligase complex in which the catalytic core consists of a member of the cullin family and a RING domain protein; the core is associated with one or more additional proteins that confer substrate specificity.
Identifier: GO:0031461
Synonyms: CRL complex; cullin complex
Parent terms: is a ubiquitin ligase complex
Child terms with annotated genes: anaphase-promoting complex (21); SCF ubiquitin ligase complex (67); Cul2-RING ubiquitin ligase complex (36); Cul3-RING ubiquitin ligase complex (63); Cul5-RING ubiquitin ligase complex (19); Cul7-RING ubiquitin ligase complex (4); Cul4-RING E3 ubiquitin ligase complex (36)
